Structure: ABalppppp
Species: Caenorhabditis elegans
Database: Alliance of Genome Resources curated wild-type expression
Description: embryonic cell
Identifier: WBbt:0006057
Parent terms: is a embryonic cell

Genes expressed here (4):
- egl-18 (Putative transcription factor egl-18): (Nematoda Life Stage, in situ reporter) PMID:11532911
- elt-6 (Transcription factor elt-6): (Nematoda Life Stage, in situ reporter) PMID:11532911
- hlh-2 (Helix-loop-helix protein hlh-2): (Nematoda Life Stage, immunohistochemistry) PMID:9187144
- pes-1 (Forkhead box protein pes-1): (Nematoda Life Stage, in situ reporter) PMID:8162851
